# leiomyomatosis

Organism: Homo sapiens
Source: Alliance of Genome Resources disease annotations
Evidence codes: IAGP association of genotype and phenotype; IEA electronic annotation; IEP expression pattern

A leiomyoma that is multiple and diffuse.

Associated genes (2):
- CD44 (CD44 molecule (IN blood group)): marker, IEP PMID:15762960
- FH (fumarate hydratase): implicated via orthology, IEA based on FUM1 (Sce) | implicated, IAGP PMID:15937070; IAGP

Identifier: DOID:5138
Synonyms: leiomyomatoses
Parent terms: is a leiomyoma
